sno(s)RNA polyadenylation (GO:0071050)
Homo sapiens, miEAA, GO Annotations indirect mature

microRNAs (96):
hsa-miR-6892-3p, hsa-miR-92b-3p, hsa-miR-6795-5p, hsa-miR-5589-5p, hsa-miR-106b-5p, hsa-miR-92a-3p, hsa-miR-520e-3p, hsa-miR-181b-5p, hsa-miR-3685, hsa-miR-20b-5p, hsa-miR-93-5p, hsa-miR-6083, hsa-miR-625-3p, hsa-miR-4731-5p, hsa-miR-337-3p, hsa-miR-328-5p, hsa-miR-1234-3p, hsa-miR-6516-3p, hsa-miR-6506-5p, hsa-miR-302e, hsa-miR-106a-5p, hsa-miR-30d-5p, hsa-miR-1262, hsa-miR-6876-5p, hsa-miR-96-5p,
hsa-miR-20a-5p, hsa-miR-519d-3p, hsa-miR-6885-5p, hsa-miR-3613-3p, hsa-miR-520h, hsa-miR-6887-5p, hsa-miR-17-5p, hsa-miR-372-3p, hsa-miR-520b-3p, hsa-miR-192-5p, hsa-miR-520c-3p, hsa-miR-4668-5p, hsa-miR-642a-5p, hsa-miR-4701-3p, hsa-miR-373-3p, hsa-miR-30e-5p, hsa-miR-7107-5p, hsa-miR-4476, hsa-miR-202-5p, hsa-miR-2276-5p, hsa-miR-769-3p, hsa-miR-190a-3p, hsa-miR-5006-3p, hsa-miR-302b-3p, hsa-miR-6736-5p,
hsa-miR-6872-3p, hsa-miR-181a-5p, hsa-miR-619-5p, hsa-miR-30a-5p, hsa-miR-6504-3p, hsa-miR-6759-3p, hsa-miR-3916, hsa-miR-32-5p, hsa-miR-196b-3p, hsa-miR-4641, hsa-miR-520g-3p, hsa-miR-302c-3p, hsa-miR-3924, hsa-miR-5089-5p, hsa-miR-3163, hsa-miR-4755-5p, hsa-miR-1277-5p, hsa-miR-410-3p, hsa-miR-526b-3p, hsa-miR-6885-3p, hsa-miR-302a-3p, hsa-miR-186-5p, hsa-miR-384, hsa-miR-6792-5p, hsa-miR-570-3p,
hsa-miR-30c-5p, hsa-miR-30b-5p, hsa-miR-181d-5p, hsa-miR-1278, hsa-miR-129-5p, hsa-miR-625-5p, hsa-miR-7109-5p, hsa-miR-5011-5p, hsa-miR-512-3p, hsa-miR-302f, hsa-miR-6807-5p, hsa-miR-380-3p, hsa-miR-181c-5p, hsa-miR-10a-5p, hsa-miR-4438, hsa-miR-302d-3p, hsa-miR-520a-3p, hsa-miR-7151-3p, hsa-miR-383-3p, hsa-miR-520d-3p, hsa-miR-4317
